Organism: Homo sapiens
Source: Enrichr library DisGeNET
Set type: genes associated with a disease
Resource: https://www.disgenet.org

Genes (21):
ACTA1 CHAT CHRNA1 CHRNE COLQ COQ9 CRYAB FKTN GFPT1 IGHMBP2 LAMA2 LAMA3 MYH7 NIPBL OPA1 RYR1 SELENON SPECC1L TPM2 TPM3 VPS13B

Gene set: Weak cry
